Organism: Homo sapiens
Source: GenCC gene-disease validity submissions

Genes (1):
- CRYBB2 (crystallin beta B2): strong (autosomal dominant, Ambry Genetics); strong (autosomal dominant, Labcorp Genetics (formerly Invitae)) PMID:1707874 PMID:9158139; strong (autosomal dominant, Laboratory for Molecular Medicine); definitive (autosomal dominant, G2P) PMID:8812489 PMID:9158139

Disease: cataract 3 multiple types
Identifier: MONDO:0011104
